Gene set: ROCK2
Species: Homo sapiens
Database: Harmonizome dataset Pathway Commons Protein-Protein Interactions
Description: Rho-associated, coiled-coil containing protein kinase 2. The protein encoded by this gene is a serine/threonine kinase that regulates cytokinesis, smooth muscle contraction, the formation of actin stress fibers and focal adhesions, and the activation of the c-fos serum response element. This protein, which is an isozyme of ROCK1 is a target for the small GTPase Rho. [provided by RefSeq, Jul 2008] (NCBI Entrez Gene Database, 9475)
Link: http://www.ncbi.nlm.nih.gov/gene/9475
Set type: interacting protein
Association: protein-protein associations from low-throughput or high-throughput protein-protein interaction data
Measurement: association by data aggregation

Genes (878):
EIF3G, PRKAA1, ERCC6L, MAP2K2, VIM, TYK2, PUM1, CSNK1A1L, TUBB, COPS3, HNRNPK, RPS14, GMPS, TRIP13, RTCB, DNM1L, HBS1L, LYN, TSLIG3B, NUP37, ABL1, WIZ, COPB2, HSP90AA1, SMCHD1,
RPS19, BZW1, EIF4G2, LMO7, VCP, ACIN1, FUBP1, GPS2, DDX3Y, SMARCAD1, MTOR, EPHB1, TFG, MTA3, EHD4, NR2F2, ABL2, PDLIM7, PRKAG1, SEC31A, CPSF7, RIOK1, RBBP4, CDC16, CTNND1,
UMPS, SMC1A, TEC, CSNK1G2, AP1B1, COPB1, DPF2, EIF2S1, PDCD6IP, COPA, PSMD11, EEF1A2, RBM39, BAZ1A, ILF2, MYL12B, KIF2C, FEN1, MAGEC1, RFX1, SFPQ, PSMD3, RPS6, SLK, STK24,
VPS33A, TLN1, PAK1, TUBG1, DDX19A, CDK7, SENP3, EPHA5, SMARCA2, RPLP0, GTF3C4, GNB3, MYH1, PCBP1, DARS2, TRIM21, INTS8, SF3B2, NAT10, PPP1R14A, SNRPB2, GSDME, BLK, SUGT1, STAT3,
CYFIP1, CLP1, POLD1, GTPBP4, GCN1, PARD6A, CDK3, CAPZA1, SF3B4, POGZ, MAP2K4, SRSF5, PELO, NPM1, DDX46, ACTL6A, HDLBP, DDX47, HNRNPA1, DDX19B, FES, RPL8, SNRPD3, TUBA3E, PSMD1,
RBM15, ARF4, DDX17, MAPK3, HNRNPU, GTF3C5, U2SURP, ZW10, ETV6, MBP, SRSF4, SREK1, UBL4A, MYO15B, GULP1, TMPO, TRIM28, ACTR1A, SF3B1, NCAPG, TSG101, SYN1, ILF3, EIF5B, TOX4,
CDC73, SHOC2, MSN, RAC1, SMN2, SRC, LRRC47, GPHN, BUB1B, DDX42, USP10, DOCK1, RBMX, RBBP5, NUP107, UBE2M, SNAPC4, HCK, BABAM1, LIMS1, PARVB, DHX9, EIF3L, ANAPC1, USP39,
SH3GL2, CCT5, HUWE1, SPTBN1, HAUS7, TPR, PTBP2, TUBB6, TNK1, BRD7, RPS13, HSPA6, DYNC1LI1, EEF1A1P5, RFC5, HSPD1, RHOC, ATM, CYB5R4, TAOK1, SYNCRIP, ARFIP1, DIAPH1, NFKBIA, TUBA1C,
NOLC1, SRSF11, DNM2, PTBP3, TRAP1, POLR3D, PSMD13, TUBA4A, ARHGEF2, CNN3, CSK, KIF21A, PAXIP1, PRKCZ, WASHC2A, ABCF1, HSPA8, AFG2A, DOCK8, TRIP12, NCAPD2, POLR2B, TAF12, THAP1, PTK2B,
FYTTD1, RAD18, KIF5B, PFKP, LDLRAP1, MED16, VPS51, MAP4K2, LUC7L2, KTI12, SNRNP70, RHOA, NONO, GEMIN4, HSP90AB1, TAF9, CNOT3, BLM, PTEN, CHEK1, DDX3X, MPP2, EWSR1, SCRIB, ELF2,
RPL4, BCAS2, TBK1, DDX21, BRD4, PIK3R4, SERPINA12, SEC23A, EXOC5, TUBGCP3, ANXA11, DCTN2, ARF5, CCT4, SEC31B, U2AF2, MATR3, EPS8L2, RXRB, RPL19, CHD8, PPP2R1A, PSMC6, UBN1, TUBA1A,
NEK9, RAD21, DNAJA2, EHMT1, MYLK, SART1, MAP3K11, RPL31, DDX39B, YWHAE, SMC4, NACC1, NUF2, CAPG, PKN2, ARFGEF2, RUVBL1, NIBAN2, SNUPN, OCIAD2, EXOC7, CDK12, SPAG17, HLTF, CHERP,
CDK2, AIFM1, IPO5, SMC2, PPP1R14B, IK, PCMT1, EEF1A1, CLPX, PIP5K1C, PKP3, TUBGCP2, USP24, TUBB1, LIMK1, MELK, RABGEF1, HNRNPC, BACE1, EPHB2, TUFM, HNRNPH2, CPSF2, DNM1, RAD50,
ELP1, SMC3, RUVBL2, CDC5L, RNF32-DT, FUS, NELFCD, MYH9, PUF60, NBN, MAPT, SMARCC2, SF3B3, NF1, COPS5, RBM10, SNRPA, DRG1, PRPF8, PPFIA1, MYL9, TWF1, CHD3, YTHDC2, NIPBL,
RPL36, PARVA, DHX8, PLK1, SPEN, SCAF8, CHD1L, DNAJC13, INTS1, UBE2S, EIF2S3, SEPTIN7, THRAP3, FYN, RFC4, PIP5K1A, ACTB, GATAD2A, CNOT12, KANSL1, SNX2, ATR, DDX5, RBM4, PARP1,
TAF5L, MTREX, POLR2E, RPS18, MAN1B1, HSPA12A, CCT2, MYL2, PSMC2, PBRM1, ERCC1, SMARCC1, AURKB, NRG1, PHKG2, NELFB, CSE1L, CDC20, DDX6, MLH1, STAU1, PSIP1, PSPC1, FER, ARHGEF1,
TNFAIP2, ILK, NR2C2, SSUH2, MAP7, DDB1, PSTPIP2, PHGDH, FHOD1, SHROOM3, FIP1L1, ULK3, CCT6A, PIP5K1B, RFX5, PNN, INSR, CSNK1D, CPSF1, BZW2, SF3A3, RPL3, HNRNPD, DNAJA1, PWP1,
PPP1CA, MYLK2, CDK1, CCNB1, SRP72, RPL6, GTF3C1, ORC2, HIRA, SUPV3L1, SRP54, UPF2, TARDBP, RFC3, PLRG1, PSMD12, C10orf90, RARA, HSPA5, POLR2A, HIC2, TAF15, SETX, SND1, RPS3,
ZNF326, PUM2, CLASP1, EIF2B4, EIF4A1, HDAC2, PCF11, EIF3E, CWC15, MAPK1, NUP93, MARK2, SHC1, FERMT1, SLC9A1, CKAP5, HNRNPA0, BRIX1, LENG9, SRSF7, KPNB1, SEPTIN9, EIF3B, RPL22, DDX1,
RPS6KA6, CNOT10, ACTR2, CAND1, EZR, ETF1, SMARCA5, ZC3HC1, APP, SMARCE1, PSMD2, KIFBP, DHX15, EPHB4, SPTAN1, SF3A1, NCOR1, SMARCD1, NUDC, MYL6, ECT2, RNF17, PTBP1, DYNC1LI2, DNAJB11,
CCT8, BID, DPYSL2, SIN3A, PSMC1, YLPM1, MRE11, ABCF3, SNW1, DCTN1, DEPDC7, ANAPC2, BCL7C, LAS1L, GEMIN6, TUBB3, SEC24C, HELLS, EXOC4, RHOB, PICALM, SQSTM1, PFN2, SFI1, RFC2,
NFIC, EIF2S2, AURKA, VEGFA, TIMM50, MYH11, SUMO1, BCLAF1, EXOC2, GNAQ, ANAPC7, MYLK3, LIMK2, SRP68, CTNNA1, GSPT1, PRDX2, HNRNPR, WRNIP1, FGR, TUBGCP4, POLE, NCKAP1, HDAC1, CHUK,
PSMC5, CCNT1, EIF3H, NCAPH, UBE2N, HBD, CPSF3, MSH6, MED12, KDR, NUDT21, TRRAP, MAP3K2, EHD1, GAPDH, VRK1, SLC9A3, TMOD3, AP3B1, PPP1R12A, IPO9, PRPF19, AQR, CAMK2D, CDC27,
PRCC, RPL28, MYH14, CDKN2AIP, XPO5, MYH10, EXOSC6, EBNA1BP2, AHCY, EPHA2, FANCD2, TIAL1, PAK4, PRPF6, FANCI, SEH1L, VPS54, WDR5, UNC45A, HNRNPAB, TNPO1, CAMK2B, RNF2, XRN2, PCNT,
DYNC1I1, CSNK1E, SCYL2, HSPB1, SPATA7, EPPK1, SYMPK, THOC2, YBX3, RPL12, VPS33B, ADNP, PRDX1, AFG2B, TPX2, YY1, MED12L, MORF4L2, MAP2K3, EXOC1, SEC23B, RBBP7, ORC3, SRP19, NUP153,
PPP2R1B, HSPA4, RBM14, NLK, PSMC3, CDK5, SRSF3, VPS36, KPNA2, RPS4X, HNRNPUL1, INTS3, RNF130, MYBBP1A, SF3A2, NSF, STK16, RPSA, HNRNPF, METTL13, INA, UPF1, KHDRBS1, MAPK14, SMARCB1,
EIF3I, PABPC1, TCP1, CARD10, POLR3E, CTTN, RPL23A, MCM2, DDX23, KIF11, SRRM2, GTF3C3, ITPK1, CCT3, CSNK1G3, IGF1R, WAPL, MVP, ATRX, MDN1, FMR1, MAGEE2, PRP4K, PRPF3, DYNC1H1,
CHD7, SRSF1, USO1, SHB, ZBTB7C, MTA2, EFTUD2, KIF27, CSNK1G1, DDX4, OXSR1, HNRNPH1, ANXA7, NR2F6, BRD8, MBD3, RIF1, F2RL2, RPS6KA1, GNAS, LRRC40, COPG1, INTS12, CDK9, ACLY,
USP48, RAVER1, DIAPH3, AHNAK, YEATS4, SARNP, FAF1, HNRNPA3, NUP155, OLA1, SRSF2, RPL24, MED4, MACF1, MAP2K7, SUPT16H, IQGAP1, RPS6KA3, SNRPA1, PFKM, SNX12, EXOC3, PCBP2, RBM17, EXOSC10,
CSNK1A1, TLN2, NUCLEOLIN, PRKCG, PURA, PIK3C2A, KMT2D, TTK, ERAL1, TRMT1L, MSH2, SNRNP40, GTF2I, RACGAP1, DOCK2, RANGAP1, RBM7, PARP4, SRSF6, SNRPE, SORL1, LRRC1, RBM45, BUB3, GNA14,
PTK2, IPO7, GTF3C2, RPS25, MAD1L1, STAG1, EIF4A3, EPHA7, RPS6KB2, EPB41L3, BUB1, PRKCD, COPG2, RPL7A, RDX, ZNF638, DDX41, THOC1, SNRPD1, RPS6KA4, WASHC5, PRPF40A, DTYMK, APBB1IP, CLINT1,
KNL1, PPM1D, ANLN, RANBP2, PRDX4, KDM1A, RCOR1, CHD4, WEE1, YES1, CPSF4, U2AF1, AKAP8, ARCN1, ELAVL1, SGK1, PLEC, FLOT2, PELP1, TUBB2A, CUL1, CCT7, RALY, COPS6, DDX39A,
TRUB1, LRWD1, UBC, NFKB2, CPNE3, CNOT1, EIF4A2, CSTF3, PSMC4, RING1, TANC2, DMAP1, PRKDC, HNRNPA2B1, MLKL, SYN2, UBA5, GOLGB1, DIDO1, SNU13, CDC42, MORF4L1, MACC1, ARAP1, G3BP2,
POLR1C, CAMKK2, MAPK15, EEFSEC, HAX1, LMNA, GATAD2B, NCOR2, WDR18, HNRNPM, USP9X, UCHL5, API5, RAE1, HTATSF1, GTPBP1, XRCC6, INTS13, EPHB3, UBE2Q1, SRRM1, DNAJA3, STAB1, EDC4, VASP,
NSUN5, ENAH, DOCK5, PABPN1, MAGED2, SNRNP200, NDC80, EIF2D, RPL13, TBL1XR1, BTAF1, FASN, STAG2, HSP90B1, CAMK2A, KIF4A, IKBKE, ARGLU1, DSP, ARID1A, KPNA1, INTS6, XPO6, BRD2, WDR33,
TUBB4B, HIP1R, CDC23
